# glutamate receptor binding

Organism: Rattus norvegicus
Source: Gene Ontology annotations
Aspect: molecular function
Evidence codes: IBA biological aspect of ancestor; IDA direct assay; IEA electronic annotation; IPI physical interaction; ISO sequence orthology; ISS sequence or structural similarity

Binding to a glutamate receptor.

Genes annotated directly (18):
- Syndig1 (synapse differentiation inducing 1): enables, ISS; IEA; ISO
- Akap5 (A-kinase anchoring protein 5): enables, IPI with Gria1 (occurs in brain) PMID:10939335; IBA; ISO
- Dlg4 (discs large MAGUK scaffold protein 4): enables, IPI with Grin2a (occurs in cerebral cortex) PMID:20847060
- Grip2 (glutamate receptor interacting protein 2): enables, IDA PMID:10436050
- Gria2 (glutamate ionotropic receptor AMPA type subunit 2): enables, IPI with Gria1 PMID:21639859
- Ptk2b (protein tyrosine kinase 2 beta): enables, IPI with Grin2a PMID:11239437; IPI with Grin2b PMID:11239437
- Ptpn4 (protein tyrosine phosphatase, non-receptor type 4): enables, IEA; ISO
- Grin2b (glutamate ionotropic receptor NMDA type subunit 2B): enables, IPI with Grin1 PMID:11239437
- Rasgrf1 (RAS protein-specific guanine nucleotide-releasing factor 1): enables, ISO
- Camk2a (calcium/calmodulin-dependent protein kinase II alpha): enables, ISS; ISO
- Plcg1 (phospholipase C, gamma 1): enables, ISO
- Arpc2 (actin related protein 2/3 complex, subunit 2): enables, IPI with Gria2 PMID:18297063
- Grin2a (glutamate ionotropic receptor NMDA type subunit 2A): enables, IPI with Grin1 PMID:11239437; IPI with Grin1 PMID:19298817
- Homer2 (homer scaffold protein 2): enables, IPI with Grm1, Grm5 PMID:9727012
- Atp2b2 (ATPase plasma membrane Ca2+ transporting 2): enables, IPI with Grin2a PMID:19406213
- Gria1 (glutamate ionotropic receptor AMPA type subunit 1): enables, IPI with Gria2 PMID:21639859
- Grin1 (glutamate ionotropic receptor NMDA type subunit 1): enables, IPI with Grin2a PMID:11239437; IPI with Grin2b PMID:11239437; IPI with Grin2a, Grin2b PMID:19298817
- Phaf1 (phagophore assembly factor 1): enables, IDA PMID:14529721

Further genes annotated to more specific terms (63):
- AABR07013776.1
- Adora2a (adenosine A2a receptor)
- Adrb2 (adrenoceptor beta 2)
- Agap2 (ArfGAP with GTPase domain, ankyrin repeat and PH domain 2)
- Cabp1 (calcium binding protein 1)
- Cacng2 (calcium voltage-gated channel auxiliary subunit gamma 2)
- Cacng3 (calcium voltage-gated channel auxiliary subunit gamma 3)
- Cacng4 (calcium voltage-gated channel auxiliary subunit gamma 4)
- Cacng8 (calcium voltage-gated channel auxiliary subunit gamma 8)
- Calm1 (calmodulin 1)
- Calm2 (calmodulin 2)
- Calm3 (calmodulin 3)
- Canx (calnexin)
- Cdk5 (cyclin-dependent kinase 5)
- Cdk5r1 (cyclin-dependent kinase 5 regulatory subunit 1)
- Ctnnb1 (catenin beta 1)
- Dlg1 (discs large MAGUK scaffold protein 1)
- Dlg2 (discs large MAGUK scaffold protein 2)
- Dlg3 (discs large MAGUK scaffold protein 3)
- Dnm3 (dynamin 3)
- Drd2 (dopamine receptor D2)
- Eml2 (EMAP like 2)
- Esr1 (estrogen receptor 1)
- Flot1 (flotillin 1)
- Flot2 (flotillin 2)
- Fus (Fus RNA binding protein)
- Fyn (FYN proto-oncogene, Src family tyrosine kinase)
- Gnas (GNAS complex locus)
- Grip1 (glutamate receptor interacting protein 1)
- Gripap1 (GRIP1 associated protein 1)
- Gsk3b (glycogen synthase kinase 3 beta)
- Homer1 (homer scaffold protein 1)
- Homer3 (homer scaffold protein 3)
- Igsf11 (immunoglobulin superfamily, member 11)
- Il1r1 (interleukin 1 receptor type 1)
- Map1a (microtubule-associated protein 1A)
- mt-Nd2 (NADH dehydrogenase 2, mitochondrial)
- Myo5b (myosin Vb)
- Necab2 (N-terminal EF-hand calcium binding protein 2)
- Nedd4 (NEDD4 E3 ubiquitin protein ligase)
- Neto1 (neuropilin and tolloid like 1)
- Neto2 (neuropilin and tolloid like 2)
- Nherf1 (NHERF family PDZ scaffold protein 1)
- Nsf (N-ethylmaleimide sensitive factor, vesicle fusing ATPase)
- Nsg1 (neuronal vesicle trafficking associated 1)
- Ophn1 (oligophrenin 1)
- Oxtr (oxytocin receptor)
- Pias3 (protein inhibitor of activated STAT, 3)
- Pick1 (protein interacting with PRKCA 1)
- Prnp (prion protein)
- Pten (phosphatase and tensin homolog)
- Rab4a (RAB4A, member RAS oncogene family)
- Rapsn (receptor-associated protein of the synapse)
- Sdcbp (syndecan binding protein)
- Shank1 (SH3 and multiple ankyrin repeat domains 1)
- Shank2 (SH3 and multiple ankyrin repeat domains 2)
- Shank3 (SH3 and multiple ankyrin repeat domains 3)
- Shisa6 (shisa family member 6)
- Shisa7 (shisa family member 7)
- Snx27 (sorting nexin 27)
- Sqstm1 (sequestosome 1)
- Src (SRC proto-oncogene, non-receptor tyrosine kinase)
- Ube2i (ubiquitin-conjugating enzyme E2I)

Identifier: GO:0035254
Parent terms: is a signaling receptor binding
Child terms with annotated genes: ionotropic glutamate receptor binding (53); G protein-coupled glutamate receptor binding (16)
